# BTG2 (BTG anti-proliferation factor 2)

Organism: Homo sapiens
Source: TFLink, small- and large-scale evidence

Targets (5):
SPHK1, CCND1, KLKB1, HRAS, KLK3
